# positive regulation of protein processing in phagocytic vesicle

Organism: Macaca mulatta
Source: Gene Ontology annotations
Aspect: biological process
Evidence codes: IEA electronic annotation; ISS sequence or structural similarity

Any process that activates or increases the frequency, rate or extent of protein processing in phagocytic vesicle.

Genes annotated directly (2):
- GSN (gelsolin): involved in, IEA; ISS (has input collagen type I trimer)
- MYH9 (myosin heavy chain 9): involved in, IEA; ISS (has input collagen type I trimer)

Identifier: GO:1903923
Synonyms: positive regulation of protein maturation by peptide bond cleavage in phagocytic vesicle; positive regulation of protein maturation by peptide bond cleavage in phagosome; positive regulation of protein maturation by peptide bond hydrolysis in phagocytic vesicle; positive regulation of protein maturation by peptide bond hydrolysis in phagosome; positive regulation of protein processing in phagosome; up regulation of protein maturation by peptide bond cleavage in phagocytic vesicle
Parent terms: is a positive regulation of protein processing; is a regulation of protein processing in phagocytic vesicle
Regulates: positively regulates protein processing in phagocytic vesicle
